Organism: Homo sapiens
Source: KEA3, BioGRID 2021 library
Content: binding partners from BioGRID

Interacting proteins (109):
- HNRNPM (heterogeneous nuclear ribonucleoprotein M)
- LRRC59 (leucine rich repeat containing 59)
- NAV1 (neuron navigator 1)
- PRKAA1 (protein kinase AMP-activated catalytic subunit alpha 1)
- LARP1 (La ribonucleoprotein 1, translational regulator)
- TIAM1 (TIAM Rac1 associated GEF 1)
- CDC25C (cell division cycle 25C)
- ZC3HAV1 (zinc finger CCCH-type containing, antiviral 1)
- FAM53C (family with sequence similarity 53 member C)
- C1QBP (complement C1q binding protein)
- TESK2 (testis associated actin remodelling kinase 2)
- MAP3K21 (mitogen-activated protein kinase kinase kinase 21)
- CAMSAP2 (calmodulin regulated spectrin associated protein family member 2)
- ANKRD34A (ankyrin repeat domain 34A)
- HNRNPA0 (heterogeneous nuclear ribonucleoprotein A0)
- PPM1H (protein phosphatase, Mg2+/Mn2+ dependent 1H)
- EIF2A (eukaryotic translation initiation factor 2A)
- BTRC (beta-transducin repeat containing E3 ubiquitin protein ligase)
- DEPDC1B (DEP domain containing 1B)
- YWHAE (tyrosine 3-monooxygenase/tryptophan 5-monooxygenase activation protein epsilon)
- XRCC6 (X-ray repair cross complementing 6)
- EIF4E2 (eukaryotic translation initiation factor 4E family member 2)
- PRKAG1 (protein kinase AMP-activated non-catalytic subunit gamma 1)
- PCBP1 (poly(rC) binding protein 1)
- RTKN (rhotekin)
- STARD13 (StAR related lipid transfer domain containing 13)
- SIPA1L1 (signal induced proliferation associated 1 like 1)
- PRKAB1 (protein kinase AMP-activated non-catalytic subunit beta 1)
- DDX5 (DEAD-box helicase 5)
- PTPN14 (protein tyrosine phosphatase non-receptor type 14)
- CKAP4 (cytoskeleton associated protein 4)
- DENND1A (DENN domain containing 1A)
- RTRAF (RNA transcription, translation and transport factor)
- DENND4C (DENN domain containing 4C)
- RALGPS2 (Ral GEF with PH domain and SH3 binding motif 2)
- PPP6C (protein phosphatase 6 catalytic subunit)
- OSBPL6 (oxysterol binding protein like 6)
- KSR1 (kinase suppressor of ras 1)
- RASAL2 (RAS protein activator like 2)
- CALU (calumenin)
- KIF13B (kinesin family member 13B)
- NF1 (neurofibromin 1)
- HDAC4 (histone deacetylase 4)
- PRPSAP2 (phosphoribosyl pyrophosphate synthetase associated protein 2)
- MRPS31 (mitochondrial ribosomal protein S31)
- FBXW11 (F-box and WD repeat domain containing 11)
- DCLK1 (doublecortin like kinase 1)
- ZBTB21 (zinc finger and BTB domain containing 21)
- CDK16 (cyclin dependent kinase 16)
- KIF1C (kinesin family member 1C)
- MELK (maternal embryonic leucine zipper kinase)
- KIF1B (kinesin family member 1B)
- LMNA (lamin A/C)
- LPIN3 (lipin 3)
- INPP5E (inositol polyphosphate-5-phosphatase E)
- PPP1CC (protein phosphatase 1 catalytic subunit gamma)
- CGN (cingulin)
- SRSF12 (serine and arginine rich splicing factor 12)
- NADK (NAD kinase)
- ZNF638 (zinc finger protein 638)
- LIMA1 (LIM domain and actin binding 1)
- EIF2S1 (eukaryotic translation initiation factor 2 subunit alpha)
- SH3PXD2A (SH3 and PX domains 2A)
- ATP5F1B (ATP synthase F1 subunit beta)
- PYM1 (PYM1 exon junction complex associated factor)
- TRIM25 (tripartite motif containing 25)
- RPTOR (regulatory associated protein of MTOR complex 1)
- SRGAP2 (SLIT-ROBO Rho GTPase activating protein 2)
- PLEKHA5 (pleckstrin homology domain containing A5)
- CBY1 (chibby 1, beta catenin antagonist)
- HDAC7 (histone deacetylase 7)
- DDX21 (DExD-box helicase 21)
- DRG1 (developmentally regulated GTP binding protein 1)
- PKP2 (plakophilin 2)
- USP21 (ubiquitin specific peptidase 21)
- EIF2S2 (eukaryotic translation initiation factor 2 subunit beta)
- GIGYF2 (GRB10 interacting GYF protein 2)
- TRIM28 (tripartite motif containing 28)
- CSNK2B (casein kinase 2 beta)
- AGAP1 (ArfGAP with GTPase domain, ankyrin repeat and PH domain 1)
- FAM110B (family with sequence similarity 110 member B)
- RPS21 (ribosomal protein S21)
- GAB2 (GRB2 associated binding protein 2)
- XRCC5 (X-ray repair cross complementing 5)
- LRFN1 (leucine rich repeat and fibronectin type III domain containing 1)
- POLR2F (RNA polymerase II, I and III subunit F)
- PLEKHA7 (pleckstrin homology domain containing A7)
- YBX3 (Y-box binding protein 3)
- MAPKAP1 (MAPK associated protein 1)
- PTPN13 (protein tyrosine phosphatase non-receptor type 13)
- PKP3 (plakophilin 3)
- FAM110A (family with sequence similarity 110 member A)
- MAGI1 (membrane associated guanylate kinase, WW and PDZ domain containing 1)
- CSNK2A1 (casein kinase 2 alpha 1)
- APOL2 (apolipoprotein L2)
- RPL37 (ribosomal protein L37)
- PHLDB2 (pleckstrin homology like domain family B member 2)
- RAB11FIP2 (RAB11 family interacting protein 2)
- PRKAB2 (protein kinase AMP-activated non-catalytic subunit beta 2)
- SYDE1 (synapse defective Rho GTPase activating protein 1)
- SH3RF3 (SH3 domain containing ring finger 3)
- PRKAA2 (protein kinase AMP-activated catalytic subunit alpha 2)
- DENND4A (DENN domain containing 4A)
- CNTNAP4 (contactin associated protein family member 4)
- PARP1 (poly(ADP-ribose) polymerase 1)
- TANC2 (tetratricopeptide repeat, ankyrin repeat and coiled-coil containing 2)
- CDC25B (cell division cycle 25B)
- KCTD3 (potassium channel tetramerization domain containing 3)
- GIGYF1 (GRB10 interacting GYF protein 1)

Kinase: MAST3 (microtubule associated serine/threonine kinase 3)
